Organism: Danio rerio
Source: FishEnrichr library GO Biological Process 2018
Set type: genes annotated to a Gene Ontology biological process

Genes (10):
agtpbp1, eps15l1b, ikzf1, il7r, jak1, jak3, ptger4a, rag1, rag2, rpl22

Gene set: T cell differentiation in thymus (GO:0033077)
